Abnormal aortic morphology
Homo sapiens, DisGeNET, all sources

UMLS: C4025756
Class: Anatomical Abnormality

Score 0.1 to 0.3 (29):
BRCA1, BRCA2, ERCC4, FANCA, FANCC, FANCD2, FANCE, FANCB, FANCF, FANCG, GATA4, ROR2, RAD51, RAD51C, TBX5, XRCC2, HDAC4, ABCC9, MAD2L2, LEMD3, UBE2T, FANCL, RFWD3, FANCI, FANCM,
NXN, PALB2, BRIP1, SLX4
